Adenoid cystic breast carcinoma
Homo sapiens, DisGeNET, all sources

UMLS: C1332167
Class: Neoplastic Process

Score below 0.1, mostly text-mined (9):
- ACACA (acetyl-CoA carboxylase alpha)
- ERBB2 (erb-b2 receptor tyrosine kinase 2)
- ESR1 (estrogen receptor 1)
- MYB (MYB proto-oncogene, transcription factor)
- NFIB (nuclear factor I B)
- PIK3CA (phosphatidylinositol-4,5-bisphosphate 3-kinase catalytic subunit alpha)
- PTEN (phosphatase and tensin homolog)
- TP53 (tumor protein p53)
- BMS1 (BMS1 ribosome biogenesis factor)
